Organism: Homo sapiens
Source: Harmonizome dataset CCLE Cell Line Proteomics
Set type: cell line
Association: gene-cell line associations by differential expression of genes across cell lines
Measurement: protein expression by mass spectrometry

Genes (327):
ANKRD31 PIGS NR2C2 DOCK2 ETV6 MARVELD2 CARD16 UEVLD TM9SF1 TPPP3 VSIG10 ATP1B1 SLC30A6 RRAS2 ABCA3 ACLY H1-2 AKR1B15 DGS2 HERC5 PIP4K2A TMEM33 TMEM184B GNPNAT1 SH2B1
ARRDC1 UHRF2 PLAUR DECR2 MEPCE HCFC2 FBXO5 SIN3B HOGA1 MARCHF7 MANEAL MAP3K7 ASH1L TECPR1 RBM38 FASTKD5 GTPBP10 KLC3 SLC30A1 SLC33A1 PSMB7 DTNB TENT4A PTPN11 NUBPL
MAOB SLC37A4 GOLGA4 VIL1 CAV2 TMPO DDX39A KRT84 FLCN RPUSD4 SLC38A9 RMDN2 TJP1 DTWD1 VTI1B TMEM11 RBMS1 PRKAB1 MAST2 PSMA6 RAP2B EXTL2 MPC2 AKR1C3 GOLGA2
ERMP1 D2HGDH OSBPL10 ATP1A4 MYO1C SUMO1 CDH2 CD2BP2 NOM1 CYB5R1 ZNF770 EXTL3 ALYREF SERPINE1 ERGIC1 CCDC71L TRIM21 C1RL TST GGCX POC5 A1CF NR2F6 ZNF771 FTO
MLX PLCD1 MDN1 SLC39A10 KCTD21 ANTXR1 WDR53 SAXO6 UBR7 YIPF3 SLC16A2 AKR1B10 PLAAT3 KMT2D ERO1B AUP1 SPECC1L ARHGEF10L CTSZ UBL3 CACNA2D1 YWHAG MID1IP1 SESTD1 MAP2K7
RAB5C PUS10 DHX35 XRN2 H6PD NMT1 JARID2 EIF2B4 MAGT1 EI24 RPAP1 UTP4 MPRIP PCDHB2 OIP5 SLC4A7 XYLB SERPINI1 ZMAT2 PXK GLRX2 SLC25A1 DTX3L PDK1 EWSR1
PTTG1 PPP1R16A MAGEB2 TCAF2 PRPF19 ANKK1 MTCL1 MAGEA2 AFF4 ST3GAL2 COPS4 CDCP1 TMEM167B SLC39A11 SELENBP1 CKAP2 TOM1 RCAN1 AKT1S1 AFG2B MRPS30 TTI1 EPHA2 ING2 SLC27A3
MTERF4 ANKRD10 ARMC9 FIP1L1 AP3B1 ISY1 NSUN4 DNASE1L1 PITX3 GLUL GRAMD2B ABHD4 ALB DNAJB14 NAA10 EHD4 RAB4A PLP1 OCLN EP300 SPTLC1 RAB10 SNX15 STAT3 LRP2
UPF3A HSDL2 AGPS REEP5 STK38 TPP2 LRRFIP2 ARHGAP42 CC2D1A FSAF1 MCM3 MRPS27 DLAT MED19 RBM45 PYCR1 PTPN7 PRR12 ABCE1 CPSF1 BCL7A NOP58 PSMG1 MTMR12 ACBD5
SIRAL2 MAP3K3 PTK2B TFB2M TTC21B MOB1B ARMC8 SFXN2 NDUFV3 CROT KIF23 ARAF ICAM1 PURA RTF2 ZCCHC3 CHTF8 ATG14 SEC24B FREM2 CLCN5 DNAJB6 E2F6 UVSSA NDUFA7
ZMYND8 MED10 PSMD8 CTNNA2 NOA1 OGFOD3 CLDN4 RPS18 RAB6C RPS6KA6 TFAP2C SLC35A1 AZF1 AQP3 COLEC12 MAEA PCLAF SMARCA2 SLC2A6 STAM2 NFKBIA NUDT22 TBK1 TAOK3 FGFR1
PSMA2 DNAJC9 VAC14 ZC3H13 NUSAP1 KANK1 C2CD3 SYTL5 NDUFS2 EMD RALB LAPTM4B BHLHE41 NUP93 PDLIM3 SLC25A20 PHKG2 SLC16A3 NSA2 PRPF6 GPNMB G6PD LRRC8A PHB2 SMG5
RDH14 IL13RA1 PLCG2 CHMP3 PCNT ADSL PIEZO1 NT5E PKP4 XRCC6 VPS11 CLUH PUS7L CIT PCK2 ARID4B SELENOF MGAT4B AP1AR RAB4B ZNRF2 FMNL2 MMP15 PPP2R5E MICAL1
CEP295 AKAP1

Set: SKES1_BONE
Ewing Sarcoma cell line (Cancer Cell Line Encyclopedia)
Link: https://depmap.org/portal/cell_line/SKES1_BONE
